# round face

Organism: Homo sapiens
Source: Harmonizome dataset HPO Gene-Disease Associations
Set type: phenotype
Association: gene-phenotype associations by mapping disease genes to disease phenotypes
Measurement: association by data aggregation

The facial appearance is more circular than usual as viewed from the front. (Human Phenotype Ontology, HP_0000311)

Genes (49):
- DNMT3A (DNA methyltransferase 3 alpha)
- ZBTB24 (zinc finger and BTB domain containing 24)
- ANKRD11 (ankyrin repeat domain 11)
- PLCB4 (phospholipase C beta 4)
- HOXD13 (homeobox D13)
- GNAS (GNAS complex locus)
- CRTAP (cartilage associated protein)
- GNAI3 (G protein subunit alpha i3)
- ARMC5 (armadillo repeat containing 5)
- COL6A1 (collagen type VI alpha 1 chain)
- SEPTIN9 (septin 9)
- DLX3 (distal-less homeobox 3)
- COL11A2 (collagen type XI alpha 2 chain)
- PEX1 (peroxisomal biogenesis factor 1)
- ABCD3 (ATP binding cassette subfamily D member 3)
- PRKAR1A (protein kinase cAMP-dependent type I regulatory subunit alpha)
- TAFAZZIN (tafazzin, phospholipid-lysophospholipid transacylase)
- TECPR2 (tectonin beta-propeller repeat containing 2)
- PDE11A (phosphodiesterase 11A)
- COL11A1 (collagen type XI alpha 1 chain)
- NSD1 (nuclear receptor binding SET domain protein 1)
- SH3BP2 (SH3 domain binding protein 2)
- COL6A3 (collagen type VI alpha 3 chain)
- HDAC4 (histone deacetylase 4)
- RPGRIP1L (RPGRIP1 like)
- DIS3L2 (DIS3 like 3'-5' exoribonuclease 2)
- ACTG2 (actin gamma 2, smooth muscle)
- P3H1 (prolyl 3-hydroxylase 1)
- SIM1 (SIM bHLH transcription factor 1)
- XYLT1 (xylosyltransferase 1)
- B3GLCT (beta 3-glucosyltransferase)
- NEXMIF (neurite extension and migration factor)
- ALMS1 (ALMS1 centrosome and basal body associated protein)
- COL2A1 (collagen type II alpha 1 chain)
- TMEM67 (transmembrane protein 67)
- CC2D2A (coiled-coil and C2 domain containing 2A)
- COL6A2 (collagen type VI alpha 2 chain)
- ADAMTSL2 (ADAMTS like 2)
- EZH2 (enhancer of zeste 2 polycomb repressive complex 2 subunit)
- LMNA (lamin A/C)
- ZBTB18 (zinc finger and BTB domain containing 18)
- CTNND2 (catenin delta 2)
- FGD1 (FYVE, RhoGEF and PH domain containing 1)
- CANT1 (calcium activated nucleotidase 1)
- NRAS (NRAS proto-oncogene, GTPase)
- SEMA5A (semaphorin 5A)
- ECEL1 (endothelin converting enzyme like 1)
- PDE4D (phosphodiesterase 4D)
- FBN1 (fibrillin 1)

Link: http://compbio.charite.de/hpoweb/showterm?id=HP:0000311
